Organism: Homo sapiens
Source: ChEA3 tissue library, cervix
Content: genes co-expressed with the factor in samples of this tissue

Co-expressed genes (300):
RP11-820K3.2, CT45A8, CT45A9, RP11-638L3.4, DNAJB5P1, BCLAF1P2, RNF5P1, RP11-788M5.3, ZNF683, HABP2, OR2A2, KRT18P36, MYADML, ATP5MC2P4, HMGN1P16, GAPDHP68, CBX3P9, HTATSF1P1, RP1-203P18.1, FOXJ1, HMGB3P24, RPSAP6, PDILT, TRIM67, RP5-928E24.4,
CD3G, RP11-1021N1.1, RP11-350G24.2, RP11-475E11.9, IRX2, ZNF385D, MTX1LP, GCM1, GNRHR2P1, AC091493.1, ADRB1, MYO3B, ASPRV1, CTD-2062F14.2, RPS3AP46, SLC26A4, LRRC4C, RPL7AP66, F8A2, PAK5, RPS2P45, AC005086.2, GLDN, ADAM5, LLNLF-187D8.1,
AC008686.1, GRIA4, GLRA1, CELF5, SERAC1, PPIL6, AC083899.1, TBR1, NIFKP4, GNG3, TPI1P1, FKBP9P1, USP27X, GPM6B, USF1, ABC13-48559800H2.1, SPATA4, ZNF792, CTD-2521M24.13, OPRK1, KLHDC1, MED15P9, ENPP1, SLC25A48, RND2,
ITGAD, ARHGAP44, DCLRE1C, KLK2, GDF5, ZNF66, NUDT4B, NUDT4P2, BTBD7P1, NOVA1, SHROOM1, KCNMB4, DOK2, CACNA1E, ITPRIPL1, RP11-266L9.1, SHANK1, UBTFL11, RP4-569D19.5, RP11-325O24.5, PSG2, CALHM1, ANKRD13D, NKX3-1, ABC7-42418200C9.1,
SYCE1L, MIR9-1HG, ELAVL3, CDKL1, TCEANC, ADAMTS18, MIGA1, EMCN, IPO8P1, PAX5, FBXL17, GPR35, ZNF333, ZNF284, HNF1B, CACNA1D, RP11-154D6.2, CPEB1, FAM234B, RP11-717K11.2, IL1RAPL1, MS4A10, RP11-29H23.5, NOVA2, AMER3,
PPARA, PPIAL4G, AC002310.17, ICA1L, POU2F3, AFMID, KLHL30, KLK7, ZNF286B, MS4A4E, AC013470.6, RP11-362F19.2, GNPTAB, AC004386.4, LYPD4, FAM124A, HMGN1P14, CCL26, KCNT1, RAB12, MEMO1, DPP6, SLC22A2, PDE11A, PMF1-BGLAP,
CDH7, CTD-2165H16.3, RP11-483G21.3, NEUROD1, LRRC19, RHD, FAM76A, AC000367.1, GPLD1, LMO3, ZNF483, LRRC37A, ANKS4B, CT55, KBTBD7, ZSWIM1, PIGX, RP11-349N19.2, CTD-3105H18.18, FOXB1, AC074141.3, BAG4, SYCP3, CEBPZOS, RP11-288C17.1,
SARDH, RND1, RP1-34L19.1, TSPOAP1, FAM110D, ATP8A2, DPF3, SRGAP2B, RP5-994D16.11, RIPPLY3, STK31, MUC17, CACNA1A, MOGAT3, DAPL1, DAW1, POPDC2, LIN52, PRR15L, BROX, RNF122, RIMKLBP1, RP11-451G4.2, KB-1980E6.2, ASGR1,
C9orf78, CDH4, RP11-24B13.2, DNAH2, SHOX, ZC2HC1C, CELF4, SLC35G5, U2AF1L4, CNGB1, CTC1, ZSCAN4, GBP1P1, CNDP1, SPMIP5, SH3GL3, ZNF570, SLC36A3, FOXP2, KLHL34, SCUBE1, RP11-345J4.3, FAM27E3, MAST3, CCNDBP1,
ZNF514, SFI1, ODAD3, ZNF688, SLC18A1, FAM149A, WBP2NL, SLC60A2P1, MSX1, BTN3A2, FGF8, EMX2, ZNF578, RP11-628J14.1, ZBTB20, NTNG2, CRPPA, TNNC1, OR8B7P, COMP, METTL16, SCRG1, CFAP157, ADCY9, CNR2,
CH507-9B2.1, PPM1N, RP11-484L7.1, SLITRK4, RBFOX3, PCNX2, TRIM72, SUMO4, RNASEH1, DCAKD, TIPE1, HNF4A, DOK7, SLC25A42, SAMD12, CCNC, PCDHGB6, SLC41A2, MDGA2, NEK5, MIXL1, RP11-354K4.1, DLX6, SLC15A1, ANK3,
CDC42SE1, RBM20, DHRS1, VAMP2, FILIP1, TLCD2, GSDMA, ERBB3, STAG2, TLK1, TTLL5, RBM43, RSRC1, TRPM8, AP1M1, PRCP, ZNF280B, C16orf54, RSPH10B2, ALG14, ZNF285, GSG1L, AC006509.7, PPIE, EIF4BP7

Transcription factor: SIX3 (SIX homeobox 3)
